GO term: somatostatin receptor activity
Species: Danio rerio
Database: Gene Ontology annotations
Description: Combining with somatostatin to initiate a change in cell activity. Somatostatin is a peptide hormone that regulates the endocrine system by signaling via G protein-coupled somatostatin receptors. Somatostatin has two active forms produced by proteolytic cleavage: a 14 amino acid peptide (SST-14) and a 28 amino acid peptide (SST-28).
Identifier: GO:0004994
Synonyms: GHIH receptor activity; growth hormone-inhibiting hormone receptor activity; somatotrophin release inhibiting factor receptor activity; SRIF receptor activity; SST receptor activity
Parent terms: is a neuropeptide receptor activity
Aspect: molecular function
Evidence codes: IBA biological aspect of ancestor; IEA electronic annotation

Genes annotated directly (1):
- sstr2a (somatostatin receptor 2a): enables, IEA; IBA

Genes annotated directly: enables, IEA (6):
- sstr1a (somatostatin receptor 1a)
- sstr1b (somatostatin receptor 1b)
- sstr2b (somatostatin receptor 2b)
- sstr3a (somatostatin receptor 3a)
- sstr3b (somatostatin receptor 3b)
- sstr5 (somatostatin receptor 5)
